cellular response to ATP
Sus scrofa, Gene Ontology annotations

Any process that results in a change in state or activity of a cell (in terms of movement, secretion, enzyme production, gene expression, etc.) as a result of an ATP (adenosine 5'-triphosphate) stimulus.

Identifier: GO:0071318
Synonyms: cellular response to adenosine 5'-triphosphate; cellular response to adenosine triphosphate
Parent terms: is a response to ATP; is a cellular response to nitrogen compound; is a cellular response to oxygen-containing compound
Aspect: biological process
Evidence codes: IEA electronic annotation

Genes annotated directly: involved in, IEA (6):
- CIB2 (calcium and integrin binding family member 2)
- P2RX3 (purinergic receptor P2X 3)
- P2RX4 (purinergic receptor P2X 4)
- P2RY11 (purinergic receptor P2Y11)
- P2RY12 (purinergic receptor P2Y12)
- TRPM4 (transient receptor potential cation channel subfamily M member 4)
